Organism: Homo sapiens
Source: Harmonizome dataset CCLE Cell Line Gene CNV Profiles
Set type: cell line
Association: gene-cell line associations by copy number variation of gene across cell lines
Measurement: copy number variation by microarray

High copy number (95):
GRM7, LOC100272216, LOC100289650, GTF2H2C_2, GTF2H2C, PSG10P, GUSBP15, GTF2H2B, SMA4, SERF1A, SMN1, SMN2, SERF1B, MIR3156-3, BBLN, LCN2, CIZ1, SWI5, GOLGA2, DNM1, MIR199B, MIR3154, SLC25A25-AS1, PTGES2-DT, PTGES2,
RYR3, SLC25A25, GSTM1, NKAIN2, GUSBP3, EPHA1-AS1, TCAF1, CTAGE6, CTAGE15, TCAF2, KRTAP19-2, KRTAP19-5, KRTAP19-4, KRTAP19-1, KRTAP19-3, KRTAP13-4, KRTAP15-1, KRTAP13-3, PAXBP1-AS1, EPCIP-AS1, CFAP298, EPCIP, LINC01548, LINC00515, MIR155,
TCP10L, MIR155HG, GABPA, ATP5PF, JAM2, GRIK1-AS1, KRTAP13-1, MIR4327, KRTAP27-1, KRTAP23-1, KRTAP13-2, KRTAP26-1, LINC00307, KRTAP24-1, KRTAP25-1, CLDN8, LOC154761, KRTAP20-1, KRTAP6-1, KRTAP20-4, KRTAP22-1, KRTAP6-3, KRTAP22-2, KRTAP6-2, LINC00310,
KRTAP20-3, KRTAP20-2, KRTAP19-7, KRTAP21-3, KRTAP19-6, KRTAP21-2, KRTAP21-1, KRTAP11-1, OLIG2, KRTAP8-1, DONSON, KRTAP7-1, APP, SYNJ1, PAXBP1, OLIG1, CLIC6, LINC00160, LOC339622, LINC00158

Low copy number (514):
ZNF804A, LRRIQ1, IRS1, RHBDD1, SERPINB11, COL4A4, MGAT5B, CCDC149, PGAP1, SCN1A, MYO1H, MRGPRX1, FAM238C, CACNB2, JMJD1C, NUP205, TRIM49, UQCRBP1, SOCS6, VPS37C, RAF1, CCND2, PTER, PDK1, MOB4,
MARS2, RFTN2, DLX2, METTL8, DCAF17, SLC25A12, DYNC1I2, RAPGEF4-AS1, GORASP2, GAD1, HSPE1-MOB4, HSPE1, HSPD1, COQ10B, SF3B1, MAP3K20-AS1, CWC22, SP5, LINC01124, NALF1, LOC728554, CFAP210, PHOSPHO2, PPIG, KLHL23,
SSB, METTL5, UBR3, NEUROD1, DLX1, DNAJC10, NUP35, FRZB, ELP3, COX5B, MAP3K20, VWA3B, CNGA3, UBE2E3, BOLL, MIR4437, CERS6-AS1, SPC25, DHRS9, BBS5, KLHL41, FASTKD1, PHOSPHO2-KLHL23, METAP1D, ITGA6,
ORMDL1, ASNSD1, TXNDC9, LYG1, C2orf15, LIPT1, MSTN, PMS1, SLC40A1, HIBCH, INPP1, C2orf66, GTF3C3, LOC100130452, COL3A1, MIR3606, MIR1245B, MIR1245A, DIRC1, NEMP2, MIR3129, COL5A2, MFSD6, SCN7A, B3GALT1,
G6PC2, HAT1, CYBRD1, ACTR1B, COA5, UNC50, ZAP70, MGAT4A, ANKAR, EIF5B, MRPL30, MITD1, REV1, CHST10, PDCL3, LYG2, TSGA10, AKAP19, CCDC150, NABP1, NAB1, ANKRD44, ITPRID2, IGSF3, NCKAP1,
SATB2-AS1, C2orf92, OSGEPL1, IL18RAP, IL33R, IL18R1, MIR4772, LONRF2, NMS, TLK1, PPP1R1C, ITGA4, SLC67A2, TMEM182, SLC9A2, MIR4774, NOSTRIN, CNOT11, RPL31, SNORD89, MIR5696, TBC1D8, RNF149, DUSP19, STK17B,
WDR75, SATB2, LOC100507140, MAIP1, TMEM131, LRRC37A2, RAPGEF4, CRACDL, LOC100506124, TTC21B-AS1, TTC21B, CFLAR-AS1, BZW1, MYO1B, HYCC2, CERKL, CFLAR, LINC01106, ABCC4, AOX1, TYW5, INPP4A, PCGEM1, ORC2, NDUFB3,
IL1R2, GLS, CASP10, RGPD3, SLC39A10, GALNT3, RFX8, KCTD18, C2orf69, SGO2, ECRG4, SPATS2L, IL36R, CLK1, NIF3L1, PPIL3, AOX2P, RGPD4, STAT4, IL1R1, ADGRD1, GCG, FAP, DPP4, GCA,
ST6GAL2, PLGLA, SLC5A7, MIR561, ZSWIM2, MAP4K4, PTPRN2, RGPD4-DT, SLC9A4, CAVIN2, ANKRD40, TMEFF2, LOC285000, FHL2, MRPS9, NSF, POU3F3, LINC01114, GPR45, TGFBRAP1, PANTR1, LINC01102, TMEM237, IFIH1, TFPI,
CASP8, GULP1, SH3RF3-AS1, SNORA70F, UXS1, SLC38A11, MIR4268, SLC4A3, STK11IP, LUC7L3, STK39, CHPF, TMEM198, MIR3132, MIR3131, PGM5P2, TTLL4, SLC23A3, PRKAG3, WNT6, RNF25, STK36, CYP27A1, ASIC4, WNT10A,
CNOT9, OBSL1, SLC11A1, DNPEP, CTDSP1, VIL1, MIR26B, CFAP65, LINC00608, RETREG2, FEV, DES, GMPPA, ZNF142, IHH, CRYBA2, ZFAND2B, CDK5R2, MIR375, PLCD4, LOC100129175, ABCB6, SPEG, BCS1L, USP37,
INHA, TUBA4B, ATG9A, STK16, MIR153-1, TUBA4A, GLB1L, DNAJB2, PTPRN, ANKZF1, RESP18, STRADB, TSLIG2, TRAK2, HECW2, TMEM92, PDK2, SAMD14, MIR663B, NPAS2, DLX3, DLX4, SCN3A, SCN2A, SULT1C2,
CCDC138, LRP2, PSMD14, FAM171B, PPP1R9B, H1-9P, SGCA, COL1A1, SOWAHC, MIR4266, MIR4265, FAM117A, SLC35B1, TAC4, FLJ45513, KAT7, GRB14, AFF3, RSAD1, ACSF2, CHAD, EPN3, CACNA1G-AS1, MYCBPAP, SPATA20,
CARF, WDR12, MRPL27, CXCR1, SNORD11B, SNORD11, SNORD70, EME1, LRRC59, NHEJ1, MGAM, CATIP, TMBIM1, NOP58, COBLL1, IL1A, IL1B, CKAP2L, IL37, FZD7, CATSPERT, LRRC37A, CDK15, IL36RN, IL36A,
IL36B, XIRP2, FOXD4L1, PAX8, LOC390705, PAX8-AS1, CRYGC, CRYGD, CRYGB, SULT1C3, SULT1C4, GCC2, RANBP2, CXCR2, SEPTIN10, TMEM37, CFAP221, TMEM177, SLC20A1, FLJ42351, POLR1B, CHCHD5, TTL, FTCDNL1, ALS2,
PLEKHM3, ABCC3, FAM117B, WFIKKN2, TOB1-AS1, TOB1, XYLT2, NR4A2, AAMP, GPBAR1, PNKD, CNPPD1, ICA1L, PTPN4, IDH1-AS1, IDH1, FLACC1, LOC284080, ZC3H15, IL36G, MIR4785, MPP4, IL38, LINC01101, LOC100499194,
MIR4782, SLC4A10, PSD4, FGF19, FSIP2, CRYGA, HOXB7, SULT1C5P, DPP10-AS1, CXCR2P1, TBR1, RUFY4, ERMN, TFCP2L1, TSN, ACVR1, GPD2, DDX18, CD28, CCDC93, DBI, TMEM185B, FARSB, CCNYL1, FZD5,
METTL21A, MIR4775, CCND1, LTO1, ARPC2, RPE, MIR4267, ABCB11, ACTR3, BUB1, SCN9A, SUMO1, ITGA3, LOC200726, ZC3H8, ADAM23, IMMP2L, FIGN, ANKRD30BL, MYEOV, RABL2A, INHBB, SLC35F5, LINC01191, CALCRL,
HOXB6, HOXB-AS3, HOXB8, ITGAV, NIFK, UPP2, ACVR1C, CYTIP, CTLA4, INSIG2, EN1, C2orf76, C1QL2, RGPD8, ZC3H6, MOGAT1, CCDC140, KCNE4, CACNA1G, MYL1, WDSUB1, CCL20, MERTK, TMEM87B, MIR3186,
SNORA41, EEF1B2, SNORD51, PHB1, MIR3130-2, MIR3130-1, ZNG1B, RALB, KCNH7, HOXB1, HOXB5, HOXB2, HOXB3, MIR10A, HOXB4, NXPH3, LOC100507443, TNS1, GALNT5, C2orf80, SLC29A2, TOP6BL, RCE1, LRFN4, RNU4ATAC,
RIN1, BRMS1, B3GNT1, ICOS, CYP20A1, SCTR, LOC389033, MTLN, MALL, PTPN18, FGF4, CD248, IGFBP5, RPL37A

Gene set: MOGGCCM
disease: astrocytoma, anaplastic (Cell Line Ontology, CLO_0007817)
